# Trophoblast stem cells

Organism: Homo sapiens
Source: PanglaoDB
Organ: Embryo
Germ layer: Zygote

Canonical markers (1):
- TFAP2C (transcription factor AP-2 gamma)
